Organism: Homo sapiens
Source: Harmonizome dataset GO Biological Process Annotations 2025
Set type: biological process
Association: gene-biological process associations from curated gene annotations
Measurement: association by literature curation

Genes (1):
GAA

Set: involuntary skeletal muscle contraction
A process in which force is generated within involuntary skeletal muscle tissue, resulting in a change in muscle geometry. Force generation involves a chemo-mechanical energy conversion step that is carried out by the actin/myosin complex activity, which generates force through ATP hydrolysis. Involuntary skeletal muscle is skeletal muscle that is not under conscious control. (Gene Ontology, GO_0003011)
Link: http://amigo.geneontology.org/amigo/term/GO:0003011
